Organism: Mus musculus
Source: Rat Genome Database disease ontology annotations
Evidence codes: IAGP association of genotype and phenotype; ISO sequence orthology

Genes annotated directly (1):
- Gyg1 (glycogenin 1): IAGP from MouseDO; ISO from OMIM; ISO from ClinVar PMID:16199547

Disease: glycogen storage disease XV
A glycogen storage disease characterized by muscle weakness and cardiac abnormalities caused and has material basis in mutation in the GYG1 gene that encodes glycogenin-1.
Identifier: DOID:0050579
Synonyms: glycogenin deficiency; glycogen storage disease 15; glycogen storage disease type XV; glycogen storage disease with severe cardiomyopathy due to glycogenin deficiency; GSD15; GSD XV
Parent terms: is a autosomal recessive disease; is a glycogen storage disease
